Organism: Homo sapiens
Source: KEA3, ARCHS4.coexp library
Content: genes co-expressed with the kinase across public RNA-seq samples

Co-expressed genes (300):
ACSBG2, ACTL7A, ACTL7B, ACTRT1, ACTRT2, ADAM6, AGAP13P, AGAP5, AKAP1, AKAP4, AKNAD1, ALLC, ALMS1, ANKRD53, AOC2, AP2A1, AXDND1, BOD1L2, BPIFA3, CABS1, CABYR, CALR3, CBY2, CCDC116, CCDC185,
CCDC187, CCDC188, CCDC196, CCDC63, CCDC9, CCIN, CDK11A, CEP152, CFAP144P1, CIMAP1D, CLK2P1, CLPB, CPAP, CSNK1G2, CST8, CTAGE1, CYLC1, CYLC2, DBIL5P, DCAF1, DNAAF3, DNAJA1P5, DNAJB3P, DNAJB8, DNAJC4,
DRICH1, DUSP21, DUXAP3, EIF4BP8, ELOA2, ETNK2, EVX1, EVX2, FAM153A, FAM186A, FAM187B, FAM209B, FAM217A, FAM229A, FBRS, FBXO39, FNDC11, FNDC8, FSCB, FUNDC2P2, GARIN1A, GARIN1B, GARIN2, GARIN3, GARIN4,
GARIN5B, GARIN6, GIGYF2, GOLGA2P6, GOLGA2P9, GOLGA6A, GOLGA6B, GOLGA6C, GOLGA6D, GOLGA6L10, GOLGA6L17P, GOLGA6L2, GOLGA6L22, GOLGA6L3P, GOLGA6L4, GOLGA6L5P, GOLGA6L6, GOLGA6L7, GOLGA8F, GOLGA8G, GOLGA8H, GOLGA8K, GOLGA8O, GOLGA8T, GOLGA8UP,
GTF2IP12, GTF2IP2, GTF2IP20, GTSF1L, H1-7, H1-9P, H2AP, HCN4, HLA-F, HNRNPLP2, HOMER2P1, HOMER2P2, HSFY1, HSFY1P1, HSFY2, HSPA1L, IGHV3-42, IQCF6, ISG20L2, JRKL, KIF2B, KRT33A, LELP1, LINC01347, LMNTD2,
LPIN1, LRRC37A11P, LRRC37A17P, LRRC37A3, LRRC37A4P, LRRC37A6P, LRRC37A9P, LRRC52, LRRC74A, LRRIQ4, LRTM3, MARCHF10, MEX3B, MISFA, MORC2, MROH5, MROH7, MS4A14, MTPAP, MTRNR2L11, MYH16, MYH7B, NEFHP1, NPIPB4, NPIPB6,
NPIPB7, NSUN4, NT5C1B-RDH14, NT5DC4, NUP210P1, NUPR2, ODF1, ODF2, OR11K1P, OR2A12, OR2H1, OR5E1P, OR7E101P, OR7E104P, OR7E156P, OXCT2, PCSK4, PDSS1P2, PFN3, PGAM4P2, PGK2, PHF1, PLCZ1, POLG2, POLR1HASP,
POM121L10P, POTEB3, POTED, POU2AF3, PPP1R2C, PRM1, PRM2, PRM3, PRNT, PROCA1, PRR30, PRSS37, PRSS58, RARA, RGS22, RGS8, RNASE11, RNF133, RNF148, RNF151, RPL12P22, RPL12P3, RPL31P57, SATL1, SH3GL3,
SLC25A1P3, SLC25A6P6, SLC6A10P, SLFNL1, SMCP, SMKR1, SORBS3, SOX30, SPACA4, SPANXN1, SPANXN3, SPANXN4, SPANXN5, SPATA12, SPATA19, SPATA3, SPATA31A1, SPATA31A3, SPATA31A5, SPATA31A6, SPATA31C1, SPATA31C2, SPATA31D1, SPATA31D3, SPATA31D5P,
SPATA31E1, SPATA31F1, SPATA31F2P, SPATA32, SPATC1, SPDYE10, SPEM1, SPMIP9, SPPL2C, SPZ1, SRRM5, SSMEM1, SSUH2, ST6GALNAC2, STPG3, SUMO1P1, SUN5, TBC1D26, TBC1D28, TBC1D29P, TBC1D3, TBC1D3B, TBC1D3D, TBC1D3F, TBC1D3G,
TBC1D3H, TBC1D3I, TBC1D3K, TBC1D3P1, TBC1D3P2, TCEA1P1, TCP11, TEKT5, TEX28, TEX38, TMCO5B, TMEM128, TMEM191A, TMEM191B, TMEM191C, TMEM31, TMPRSS4, TNP1, TNP2, TP53TG3D, TP53TG3HP, TPD52L3, TPPP2, TRIM42, TSKS,
TSSK1B, TSSK2, TSSK6, TTC7A, TTLL8, TXNDC2, UBE2DNL, UBE2U, UBL4B, UBQLN3, UBQLNL, USP32P3, USP6, VCX3B, VN1R32P, VN1R4, WBP1LP12, ZBTB1, ZCCHC13, ZDHHC19, ZFC3H1, ZIM2, ZMYND15, ZNF513, ZNF646

Kinase: TSSK3 (testis specific serine kinase 3)
